# guanine nucleotide transmembrane transporter activity (GO:0001409)

Organism: Homo sapiens
Source: miEAA, GO Annotations indirect mature

microRNAs (20):
hsa-let-7a-3p, hsa-let-7b-3p, hsa-let-7f-1-3p, hsa-miR-1-3p, hsa-miR-105-5p, hsa-miR-125b-5p, hsa-miR-1277-5p, hsa-miR-155-5p, hsa-miR-16-5p, hsa-miR-23b-3p, hsa-miR-300, hsa-miR-324-5p, hsa-miR-381-3p, hsa-miR-3924, hsa-miR-4666a-3p, hsa-miR-7-1-3p, hsa-miR-7-2-3p, hsa-miR-7853-5p, hsa-miR-8064, hsa-miR-98-3p
